isoprenoid metabolic pathway
Homo sapiens, Rat Genome Database Pathway Ontology annotations

Those metabolic reactions involved in the synthesis, utilization and/or degradation of isoprenoids or terpenoids - a large class of organic biomolecules. Isoprenoids are precursors of sterols such as cholesterol and its derivatives and also of non-sterol molecules, many of which are used in the post-translational modification of proteins. Plant isoprenoids are among the most commonly found and have a broad range of uses and applications in plants and beyond.

Identifier: PW:0000248
Parent terms: is a lipid metabolic pathway
Child terms with annotated genes: isoprenoid biosynthetic pathway (84); steroid metabolic pathway (96)
Evidence codes: ISO sequence orthology

Genes annotated directly (1):
- AKR1C3 (aldo-keto reductase family 1 member C3): ISO PMID:4392955

Further genes annotated to more specific terms (95):
ACAT2 ACOX2 AKR1C1 AKR1C2 AKR1C4 AKR1D1 AMACR BAAT CH25H COMT CYP11A1 CYP11B1 CYP11B2 CYP17A1 CYP19A1 CYP1A1 CYP1B1 CYP21A2 CYP27A1 CYP39A1 CYP3A4 CYP3A43 CYP3A5 CYP3A7 CYP46A1
CYP51A1 CYP7A1 CYP7B1 CYP8B1 DHCR24 DHCR7 EBP FDFT1 FDPS FDX1 FDXR GGPS1 HMGCR HMGCS1 HSD11B1 HSD11B2 HSD17B1 HSD17B12 HSD17B2 HSD17B3 HSD17B4 HSD17B6 HSD17B7 HSD17B8 HSD3B1
HSD3B2 HSD3B7 IDI1 LBR LIPA LSS MSMO1 MVD MVK NSDHL PMVK POR SC5D SCP2 SLC27A5 SOAT1 SQLE SRD5A1 SRD5A2 SRD5A3 STAR STS SULT1E1 SULT2A1 SULT2B1
TM7SF2 UGT1A1 UGT1A10 UGT1A3 UGT1A4 UGT1A5 UGT1A6 UGT1A7 UGT1A8 UGT1A9 UGT2A1 UGT2A2 UGT2A3 UGT2B10 UGT2B11 UGT2B15 UGT2B17 UGT2B28 UGT2B4 UGT2B7
